Organism: Homo sapiens
Source: Harmonizome dataset COSMIC Cell Line Gene Mutation Profiles
Set type: cell line
Association: gene-cell line associations by mutation of gene in cell line
Measurement: gene mutation by data aggregation

Genes (214):
WBP11, APBA1, ABCG4, PTPN22, GGT5, KCND1, SCAPER, BICC1, TAS2R1, POC5, JARID2, IDO1, PAPPA2, LPA, CEP152, PTPRT, RBM12, DNAH8, MARCHF1, USF3, TNIP3, TNFSF8, VRTN, AKAP6, TAF4B,
ZNF334, CYP2C18, OR2T11, DST, IRF1, ZNF667, PCTP, RYR3, HCN1, KCNK9, COL11A1, OR14K1, KMT2C, TRPM2, TRIM36, PIGZ, CTHRC1, SHC3, TTBK2, PCDHB8, DCAF12L1, ADGRB3, TP53, KCNN3, AGTR2,
CILK1, TRIM58, ST7, TSPAN8, DSG3, MYH2, ALMS1, USP24, PLEKHO2, ALDH3A1, SYNC, ADAMTS1, PHC1P1, DNAJC6, P3H1, PDS5B, TPTE, LMTK2, EN1, PWWP3B, IGLL5, SPINT4, KRABD4, VEPH1, CLCN4,
KIF21A, CSMD3, DOK2, ACCS, RPS13, ZC3H11A, LINGO1, RYR1, PSD3, EFNA4, B3GNT7, PPFIA2, CD207, LRRK2, PCDH11Y, PRPF8, ETS2, CMYA5, FYB1, ADCY1, RTN1, RPS3, CCNT2, ICAM4, DENND4A,
MUC21, ACSS3, LCN9, DYTN, UBR1, BLTP1, ZC3H13, CYP2A6, MUC3A, RGL1, APOBR, SLC22A1, IL18RAP, ITGB4, MIOX, VPS13B, PRKAR1B, TMPRSS15, ZNF398, CUBN, RB1, DOCK10, PLSCR2, KMT2D, ADGRL3,
LRRC8E, TBX18, OR51T1, PSMC6, IL1R1, UVRAG, TGM2, COPS2, OR52J3, SCUBE1, ANKRD36C, WDR72, CTH, ZNF285, OR52A5, GOLGA6L10, SUSD3, TOR1AIP1, FOXRED2, CCNYL3, FHIP2A, VIPR2, SPTB, CAPN10, TNNI3,
NOBOX, WWC2, LCK, LGI2, ARHGAP45, CDK5RAP1, NKAIN1, MFSD8, SYNDIG1, ABCF3, NOL6, ADGRG4, COL5A3, XIRP2, MLNR, CLDN1, NOTCH1, TTN, TMPO, INTS4, ACSL6, CTNND2, CCDC102B, MS4A15, TTC13,
ADGB, GMPR, CIMIP2A, HERC2, ADCY4, CPA6, NUMA1, ASL, ZFHX4, MLLT3, CEACAM3, NLGN1, KRTAP13-3, KIF1A, CRB1, FBXL19, SPOCK1, HMCN1, ADGRE1, TMPRSS13, OR2F2, HYDIN, ADAT1, OR2J1, KIAA1671,
LCT, PPFIA1, PDGFC, MEPE, GABRB3, FETUB, BRD4, ZNF454, AP4S1, PGGHG, TFRC, OR4M2, KANK4, MUC3B

Set: NCI-H209
Small cell lung cancer cell line. (BRENDA Tissue and Enzyme Source Ontology, BTO_0003020)
